# SNU-1105

Organism: Homo sapiens
Source: Enrichr library DepMap WG CRISPR Screens Broad CellLines 2019
Set type: genes whose CRISPR knockout reduces the fitness of a cancer cell line
Resource: https://depmap.org/

Genes (292):
AAAS, ABCB10, ABCC6, ACTR3, ADAT3, AHCYL1, AKIRIN1, ALG12, ANKRD11, ANKRD52, APC, ARHGAP11B, ARHGAP9, ARID1A, ARID2, ARID3A, ARMC5, ARMC6, ARMH1, ARPC2, ATF1, ATP1B3, ATP5F1A, BCAN, BCCIP,
BCDIN3D, BICDL2, BIRC6, BRAT1, BRD2, BRD8, BTAF1, C12orf56, C19orf25, C3orf38, CAMLG, CBFB, CCDC74B, CCND3, CCNL2, CD2BP2, CD5, CD58, CDCA3, CDS2, CENPB, CEP152, CEPT1, CHLSN, CHRND,
CIROZ, CIRSR, CNEP1R1, CNIH1, COG6, COG7, COMMD8, COQ7, CPD, CTDNEP1, CTU1, CYB5R4, CYP27B1, CYP2U1, CYP4F11, DAZAP1, DDN, DERL2, DIDO1, DPF2, DPPA5, DROSHA, DTX2, E2F1, EIF3J,
ELMO2, ELOVL1, EP300, EPC2, EPS8L3, EPSTI1, EXT1, EXT2, FAM89B, FBXO7, FBXW11, FCGR1BP, FGFR1, FOSL1, FRG1, FZR1, GATAD2A, GEMIN2, GET4, GIGYF1, GLCE, GOLGA6L10, GOLGA6L6, GPHRA, GPR61,
GSTM4, GTF2H2, GTF3C3, H1-8, H2AC14, H2BC21, H3-3B, HCRTR1, HERC2, HNRNPA0, HSPA8, IL12RB2, ILK, IMPDH1, INO80B, INTS12, ITGAV, ITGB5, JOSD1, JUN, KCND3, KCTD10, KIF18B, KIF20A, KIF27,
KIF2C, KLF16, KMT2B, KMT2D, KMT5A, KRTAP21-1, KRTAP9-4, LARP1, LEO1, LHX4, LIMS1, LINC02875, LMNA, LST1, LTB4R2, LUC7L2, MAEA, MAPKAP1, MARCHF9, MCM10, MDC1, MED27, MEMO1, METTL25, MEX3A,
MGAT1, MIB1, MINDY2, MOGS, MON2, MRPL1, MRPS28, MTG1, MTRF1L, MYCBP, NAIP, NBPF6, NDST1, NDUFA10, NDUFAF1, NFATC2IP, NFE2L2, NRBF2, NSMCE4A, NUDT16L1, OAS2, OGFOD1, OPA1, OPN4, OR4A47,
OR4N2, OSBP, OXA1L, P2RX2, P3H1, PAPSS1, PCDHA13, PCDHA4, PCNP, PDCL, PDK2, PDS5A, PDZK1IP1, PFDN4, PHF23, PIGH, PLEKHN1, PNRC2, POLG, POLQ, PPCDC, PRAMEF12, PRAMEF17, PRAMEF5, PRDX1,
PRODH, PSMD9, PTTG1, RAB10, RAB11A, RAB1B, RABL2A, RAC3, RANBP3, RBX1, REEP1, RELA, REXO2, RGPD2, RIF1, RIPK3, RMND5A, RNFT2, RNH1, RPL26L1, RPP25L, RUNX2, SAFB2, SCAF11, SDF2L1,
SEC24A, SEPHS1, SERF2, SETD5, SH3RF2, SHLD1, SIRPA, SLBP, SLC16A5, SLC35B2, SLC35G6, SLC39A9, SLC4A5, SLX1A, SMIM7, SNRPB2, SOS1, SP3, SPDYE1, SSB, STAG1, STN1, SUDS3, SURF4, TAF1A,
TBL1XR1, TIGD1, TM7SF2, TMED10, TMEM127, TMEM165, TMEM240, TMT1A, TNPO1, TOMM70, TRMT10C, TRMT61A, TRNP1, TSSK3, TUBB4A, TVP23C, UBALD1, UBE2G2, UCN, UFSP2, UMPS, UPF3A, UQCC1, USE1, USP17L5,
USP19, VCL, VCPIP1, VPS52, VPS54, VPS72, VTI1B, WDR54, WDR59, WDR86, XPOT, ZBTB39, ZBTB7A, ZC3H11A, ZC3HC1, ZFP36L1, ZNF318
